Organism: Homo sapiens
Source: Harmonizome dataset HMDB Metabolites of Enzymes
Set type: metabolite
Association: protein-metabolite associations by manual literature curation
Measurement: association by literature curation

Genes (25):
AKR7L, CTH, DIO1, DIO2, GPX1, GPX2, GPX3, GPX4, MSRB1, NME1, SCLY, SELENOF, SELENOI, SELENOK, SELENOM, SELENON, SELENOP, SELENOS, SELENOT, SELENOW, SEPHS2, SEPSECS, TXNRD1, TXNRD2, TXNRD3

Gene set: Selenocysteine
An alpha-amino acid that consists of alanine where one of the methyl hydrogens is substituted with a seleno group. (Chemical Entities of Biological Interest Ontology, CHEBI_9093)
Link: http://www.hmdb.ca/metabolites/HMDB03288
